Nocturnal Enuresis
Homo sapiens, Rat Genome Database disease ontology annotations

Involuntary discharge of URINE during sleep at night after expected age of completed development of urinary control.

Identifier: DOID:9004956
Synonyms: Bedwetting; Nighttime Urinary Incontinence
Parent terms: is a Enuresis
Evidence codes: IAGP association of genotype and phenotype; IEP expression pattern

Genes annotated directly (10):
- ADNP (activity dependent neuroprotector homeobox): IAGP from ClinVar PMID:24531329
- CHD2 (chromodomain helicase DNA binding protein 2): IAGP from ClinVar PMID:23708187
- CLTC (clathrin heavy chain): IAGP from ClinVar
- CUL4B (cullin 4B): IAGP from ClinVar PMID:25741868
- DRD4 (dopamine receptor D4): IEP PMID:18947481
- DSCAM (DS cell adhesion molecule): IAGP from ClinVar
- KAT6B (lysine acetyltransferase 6B): IAGP from ClinVar PMID:22077973
- MAST3 (microtubule associated serine/threonine kinase 3): IAGP from ClinVar PMID:25741868
- MYT1L (myelin transcription factor 1 like): IAGP from ClinVar PMID:25741868
- PHIP (PHIP subunit of CUL4-Ring ligase complex): IAGP from ClinVar
